Intermittent Diarrhea
Homo sapiens, Harmonizome dataset DisGeNET Gene-Phenotype Associations

Link: https://www.disgenet.org/browser/0/1/0/C0239181
Set type: phenotype
Association: gene-phenotype associations curated from genetic association studies
Measurement: genetic association by data aggregation from genome-wide association and other genetic association studies

Genes (17):
B2M, BRCA2, DAXX, POLG, SMAD4, ATRX, TP53, ACSF3, PALLD, COG4, KRAS, BRCA1, TYMP, G6PC1, GATA6, PALB2, CDKN2A
